# Hematopoietic CCRF-CEM BTO:0000736 P003197

Organism: Homo sapiens
Source: Enrichr library ProteomicsDB 2020
Set type: proteins with high abundance in a cell line or tissue by mass spectrometry
Resource: https://www.proteomicsdb.org/

Genes (305):
ACAD10, ACAT2, ACBD7, ACOT7, ACP1, ACTB, ACTBL2, ACTG1, ADA, ADAT1, AHDC1, AIP, ALDOA, ALKBH3, ALKBH7, ANP32A, ANP32B, ANP32E, ANXA1, APEX1, APRT, ARF1, ARHGAP39, ARHGDIB, AS3MT,
ASF1B, ASPDH, ATIC, ATP10D, ATP12A, ATP5F1A, ATXN10, BARD1, BCOR, BID, BTD, BTF3, BUB3, C9orf40, C9orf43, CACYBP, CAND1, CAPZA1, CARHSP1, CASP2, CASZ1, CBFA2T2, CD3D, CD3E, CD47,
CD7, CD81, CD99, CDAN1, CDC42, CDK1, CDK6, CDKN2C, CENPM, CFL1, CHAC2, CHEK1, CLNS1A, COPS8, COQ6, CORO1A, CPAP, CPNE1, CSNK2A1, CSPP1, CXCR4, DAZAP1, DCD, DCK, DDX39A,
DDX6, DHFR, DHPS, DMD, DNMT1, DPYSL2, DSC1, DUT, DYM, EEF2, EIF2S1, EIF2S3, EIF4H, EIF5A, EPC1, ERAP2, ESD, ETS1, EVI5, FAAH2, FAAP100, FAM32A, FANCD2, FANCI, FBXL15,
FBXO11, FCER1G, FDPS, FEN1, FHIP2B, FLG2, GAMT, GAPDH, GDI2, GMFG, GNAI2, GNB1, GPX7, GTF2IRD1, GTSF1, GYPC, HADH, HDAC4, HELZ, HMGB1, HMGB2, HNRNPD, HNRNPK, HPRT1, HSPBP1,
IDH2, IMPDH2, IPO5, ITGB8, KDM6A, KIF11, KIF15, KIF4A, KIFC3, KPNA4, KRT1, KRT10, KRT2, KRT9, LAIR1, LANCL1, LARP6, LATS1, LCP1, LDB1, LIG1, LMTK2, LUC7L2, LYST, MAD2L1,
MAGOH, MAGOHB, MANSC1, MAPRE1, MCM2, MCM3, MCM6, MOB1A, MPP2, MPV17L2, MRPL44, MTHFD1, MTNAP1, NAE1, NAP1L1, NAP1L4, NAT14, NCAPD2, NCAPG, NDEL1, NEB, NRM, NUCB2, NUDC, NUDCD2,
NUDT1, NUDT21, OLA1, OSTF1, OTUD6B, PAICS, PAK2, PARK7, PCBP1, PCBP2, PCNA, PDSS1, PEAK1, PEBP1, PFAS, PFDN4, PGD, PHF12, PHF21A, PHGDH, PIK3R6, PIN1, PLCG1, PLXNA2, POLE3,
POLE4, POLI, POP5, PPIA, PPP1CA, PPP2R1B, PRDX2, PROX1, PRTFDC1, PSME1, PSME2, PSMF1, PTP4A2, PTPRCAP, PXK, PXMP2, RAB7A, RAC2, RAD51, RAN, RANBP1, RAP1GDS1, REST, RFK, RFXANK,
RGL2, RHOG, RMDN3, RMI2, RNASEH2A, RNASEH2B, RNASEH2C, RPRD1B, RRM2, RUVBL1, RUVBL2, SAE1, SASH3, SATB1, SCCPDH, SEC24B, SENP6, SEPTIN1, SEPTIN2, SEPTIN6, SEPTIN9, SET, SH2D1A, SHMT1, SIK2,
SKP2, SLC25A11, SLC25A6, SLFN11, SLFN13, SMC2, SNAPC1, SNX14, SNX3, SPC24, SPC25, SPN, SREBF2, STARD13, STIP1, STMN1, STMN2, SUMO2, SYNGR1, TADA2B, TBX3, TCHH, THAP2, TIMM23, TMEM223,
TMPO, TNRC18, TNRC6C, TPCN1, TPRKB, TRERF1, TSPAN10, TTC21B, TTC31, TTI1, TUBB, TWF2, TYMS, U2AF1, UBA1, UBE2C, UBE2D3, UBE2K, UBE2L3, UBE2T, UBE2V1, UBL4A, UCK2, UCKL1, UHRF1,
UNG, USP40, VAV3, ZBTB2, ZC3HAV1L
